# translation activator activity

Organism: Macaca mulatta
Source: Gene Ontology annotations
Aspect: molecular function
Evidence codes: IBA biological aspect of ancestor; IEA electronic annotation

Any of a group of soluble proteins functioning in the activation of ribosome-mediated translation of mRNA into a polypeptide.

Genes annotated directly (9):
- A0A1D5RGM0: enables, IBA
- A0A5F7ZVA9: enables, IBA
- BOLL (boule homolog, RNA binding protein): enables, IBA; IEA
- DAZL (deleted in azoospermia like): enables, IBA; IEA
- DHX29 (DExH-box helicase 29): enables, IEA
- LARP1 (La ribonucleoprotein 1, translational regulator): enables, IEA
- LOC100271729 (uncharacterized LOC100271729): enables, IBA
- PAIP1 (poly(A) binding protein interacting protein 1): enables, IBA; IEA
- RPS27L (ribosomal protein S27 like): enables, IEA

Identifier: GO:0008494
Parent terms: is a translation regulator activity
